regulation of dopamine uptake involved in synaptic transmission
Caenorhabditis elegans, Gene Ontology annotations

Any process that modulates the frequency, rate or extent of the directed movement of the catecholamine neurotransmitter dopamine into a cell.

Identifier: GO:0051584
Synonyms: regulation of dopamine import involved in synaptic transmission
Parent terms: is a regulation of neurotransmitter uptake
Regulates: regulates dopamine uptake involved in synaptic transmission
Aspect: biological process
Evidence codes: IMP mutant phenotype

Genes annotated directly (1):
- tsp-17 (Tetraspanin-17): involved in, IMP PMID:25474638
